Progenitor cell, Beige Fat
Mus musculus, CellMarker 2.0

Cell Ontology: CL:0011026
Papers: Finding a Needle in a Haystack: Identification of a Beige Fat Progenitor. Cell 2020 (PMID 32763184)
Tissue: Beige Fat
Condition: normal

Marker genes (2):
- Acta2 (actin alpha 2, smooth muscle, aorta): review (PMID 32763184)
- Atxn1 (ataxin 1): reported as Sca1; review (PMID 32763184)
